# ATP-dependent microtubule motor activity (GO:1990939)

Organism: Danio rerio
Source: FishEnrichr library GO Molecular Function 2018
Set type: genes annotated to a Gene Ontology molecular function

Genes (38):
dnah1, dnah12, dnah2, dnah3, dnah5, dnah5l, dnah6, dnah7, dnah9l, dnai1.1, dnai2a, dnai2b, dnai4, dnal4a, dnal4b, dync1i1, dync1i2a, dync1i2b, dync2i1, dync2i2, dync2li1, dynll1, kif11, kif16ba, kif16bb,
kif17, kif18a, kif19, kif1aa, kif1ab, kif1b, kif1c, kif5aa, kif5ab, kif5c, si:dkey-26i13, si:dkeyp-86b9, stard9
